Organism: Homo sapiens
Source: Rat Genome Database disease ontology annotations
Evidence codes: EXP inferred from experiment; IAGP association of genotype and phenotype

Genes annotated directly (1):
- APOE (apolipoprotein E): EXP from CTD; IAGP from OMIM; IAGP from ClinVar PMID:10213549; 4 more

Disease: Alzheimer's disease 2
An Alzheimer's disease that is characterized by an association of the apolipoprotein E E4 allele.
Identifier: DOID:0110035
Synonyms: AD2; Alzheimer's Disease Type 2; Alzheimer Disease 2; Alzheimer Disease 2, Late-Onset; Alzheimer Disease Associated With Apoe4; Alzheimer disease associated with APOE E4
Parent terms: is a autosomal dominant disease; is a Alzheimer's disease
